Transcription factor: EOMES (eomesodermin)
Species: Homo sapiens
Database: ChEA3, ARCHS4 co-expression library
Content: the 300 genes whose expression follows the factor's most closely across public RNA-seq samples

Co-expressed genes (300):
LHX2 CER1 NHLH1 RHOBTB3 UNCX CNIH2 MIXL1 LHX5 ISLR2 MAP1B LHX1 MAP6 CYP26A1 RSPO3 PLSCR2 GPC2 HAS2 PTH2 MPP3 INSM2 GNG8 HAPLN1 DCC ELAVL4 P3H2
RBBP4 CNTNAP2 ZIC3 KLHL35 ELAVL3 BARHL2 CCNO CRIPTO OR52A1 SERHL2 CRIPTO3 ST8SIA4 RPS15AP38 CCDC81 FGF17 PSKH2 DKK4 GDAP1L1 DMRTA2 MAGEB17 SERINC5 KIF5C CHST8 SCRT1 PHF21B
DDAH2 MEX3A GATA6 ERBB4 CABP7 FEZF1 PRF1 CTXN1 CELF5 CDKN1C TENM4 SERPINB9 TBR1 RFPL2 STMN2 FZD7 RIPPLY1 DAB1 KLF8 MYCT1 FOXN4 TUBA1A CALCR CCKBR GDF11
INSM1 ACOX3 ARL4D NODAL ACSM4 H3P6 GSC RND2 RAP2C MRPL22 LZTS1 C1GALT1 SREK1IP1 DPYSL4 ATP5F1EP2 SVBP SAMD3 EFS SOX11 OVCH2 NKG7 MYT1 LRRC74BNL NTS ZFHX2
GAL3ST4 OTX2 APOBEC3G HNRNPA1P40 RPS3AP34 TMEM121B SYT5 TCAF1 DISP3 TUT4 GTF2IP1 TMEM200B RPL17P25 PROB1 ANO8 OR5P4P TBL1XR1 CWC27 LAPTM4B COL6A4P2 WNT3 KLHDC8B CNGB1 GYPB LEMD1
SANBR LINGO1 FEZF2 FNDC5 NCR1 EMX1 CCDC90B PPP1R17 OR5P2 INA ROR2 LRRCC1 APC2 CCDC182 TMEM200C OR5P3 POU2F2 CD8A LGR5 APLNR EMX2 H2BW2 ADRA1A CMC1 THSD7B
C2orf92 MAGEB3 LENG9 SLC2A3 TMTC3 PCBP4 ZNF48 CARMIL3 MAB21L3 TPSG1 RARRES2P10 TCEAL8 RASGRP1 DRC5 KLRD1 FAM89B MSANTD3-TMEFF1 NMNAT1P3 LRRIQ1 H3-3A TMEM169 SINHCAFP3 APOBEC3D STAG2 DAAM1
TEKT2 GRP NPM1P40 TCEAL9 FAM234B SERF1B IDH1 ZIC2 LAG3 ARID3B IFITM1 NACAD BMPER CST7 TRH NAV1 DEFB104A HDLBP NXN KHDRBS3 CCL5 RDX LRRC55 RIMS2 GYPE
RPS15AP11 CBFA2T2 RPL37P6 IGDCC4 TP53I11 PTPRCAP CHD7 FYN FAM184A SAMD5 CD247 SSBP3 TRMT44 LIN28B DALRD3 UBASH3A DRAXIN WNT7B DPYSL3 SPINK9 CERK NKAIN4 NARF FOXG1 DEFB104B
TRIM36 IL2RG NDUFB8 KIAA0408 DYNLT2B NIPA2P2 TIGIT CENPE IL17RD CCDC34 HDAC2 KCNMB4 ADAM9 LHX9 PCDH20 ZFHX4 EML4 ARK2C SNRPFP1 NPIPA3 OXTR GZMM IGFBPL1 GALNT8 GNG12
SH2D1A NKAIN1 EVL BTBD7P1 P4HB TRAC EP400 MMP23B LDB2 RPS27P15 RPS23P1 OR5E1P RPL17P37 AP1S2 BMP2 TUBB2B CACNB3 ADAM19 GNLY ZIC4 CD3D AGL KIR3DX1 RFPL3 RNF122
PYHIN1 PNISR CD3E ADCY2 TUBAP2 ELFN1 TTC39B CPNE9 CECR2 DTX3 SHISA6 CTNNA1 DENND6B GRPR CCND2 EYA2 UBE2R2 SACM1L RPL36AP43 PCDHA13 CRTAP CD48 PRKX TAGLN3 IVNS1ABP
